UMP biosynthetic process
Candida tropicalis MYA-3404, Gene Ontology annotations

The chemical reactions and pathways resulting in the formation of UMP, uridine monophosphate.

Identifier: GO:0006222
Synonyms: UMP anabolism; UMP biosynthesis; UMP formation; UMP synthesis
Parent terms: is a pyrimidine ribonucleoside monophosphate biosynthetic process; is a pyrimidine ribonucleotide biosynthetic process; is a UMP metabolic process
Child terms with annotated genes: 'de novo' UMP biosynthetic process (1)
Aspect: biological process
Evidence codes: IEA electronic annotation

Genes annotated directly (1):
- URA1 (dihydroorotate dehydrogenase): acts upstream of or within, IEA

Further genes annotated to more specific terms (1):
- URA3 (orotidine-5'-phosphate decarboxylase)
